Organism: Homo sapiens
Source: Enrichr library Virus-Host PPI P-HIPSTer 2020
Set type: human proteins that interact, or are predicted to interact, with a virus or viral protein
Resource: http://phipster.org/

Genes (27):
APP, ATM, BAG3, BRCA1, CD8A, CSNK2A1, ELAVL1, ESR1, FN1, GRB2, NPM1, RAD23B, SIRT1, SQSTM1, SRC, STAT1, STAT3, SUMO1, TAP2, TARS1, TERF1, TERF2, TK1, TRIM28, UBC,
VCAM1, VCP

Gene set: Human papillomavirus type 112 E1 protein (gene: E1)
